Gene list: KRAS UP
Species: Homo sapiens
Database: SignatureDB (Staudt laboratory)

Genes (84):
ACVR1B, ADAM19, ADCY7, ATP2B4, BHLHE40, BMP1, C1S, TCIM, CADM1, CALD1, WASHC3, CCL2, CDH4, CHST3, CLDN4, COL1A1, COL4A1, COL4A2, COL5A1, COL7A1, ACKR3, GSDME, DICER1, DKK3, DNAJB2, ECE1, EPHB2, EVL, FERMT2, FLRT2, GABARAPL1, GADD45B, GLIPR1, GOLGA8F, ADGRG1, HGD, HSPB1, HSPG2, IGFBP3, IGFBP7, INPP4B, ITGAV, JAK1, JUN, JUNB, LAMP2, LBH, MAP3K8, MATN2, OGA, MSC, MUC3B, MYL9, NCF2, NCK2, NLRP1, NPTX1, NUAK1, P4HA2, PALLD, PDXK, PGLS, PMEPA1, RSU1, SERPINE1, SERPINE2, SGK1, SLC16A4, SLC22A5, SNAI1, SOX4, SPARC, SPOCK1, DENND2B, TAGLN, TGFB2, TGFBI, TIMP3, TNS1, TPM1, TUFT1, ULK1, WIPF1, CCN5
